Structure: embryonic/larval dorsal tracheal branch 1
Species: Drosophila melanogaster
Database: Alliance of Genome Resources curated wild-type expression
Description: Any embryonic/larval dorsal tracheal branch (FBbt:00000265) that is part of some tracheal metamere 1 (FBbt:00005026).
Identifier: FBbt:00000266
Synonyms: anterior anastomosis; DB1; great dorsal commissure; tracheal anterior dorsal commissure
Parent terms: is a embryonic/larval dorsal tracheal branch; is a larval tracheal branch of Tr1

Genes expressed here (1):
- sty (sprouty): (embryonic stage 14, in situ reporter) PMID:8625828
